RIG-I signaling pathway
Bos taurus, Gene Ontology annotations

The series of molecular signals initiated by the binding ssRNA or dsRNA from another organism to the cytoplasmic pattern recognition receptor (PRR) RIG-1 (also known as DDX58). RIG-I detects RNA synthesized during viral replication or shed by non-viral pathogens, and triggers a signaling pathway to protect the host against infection, for example by inducing the expression of cytokines.

Identifier: GO:0039529
Synonyms: DDX58 signaling pathway; retinoic acid inducible gene I signaling pathway; RIG-I signalling pathway; RIG-I-like receptor (RLR) signaling pathway; RIG-like helicase signaling pathway; RIG-like receptor signaling pathway
Parent terms: is a cytoplasmic pattern recognition receptor signaling pathway
Aspect: biological process
Evidence codes: IEA electronic annotation

Genes annotated directly (1):
- RNF135 (ring finger protein 135): involved in, IEA
